Paenibacillus borealis: curated Gene Ontology annotations
Source: UniProt-GOA
Evidence codes: EXP inferred from experiment

beta-glucuronidase activity (molecular function, GO:0004566)
- PBOR_13360 (Beta-glucuronidase): enables, EXP PMID:35947916
